GO term: metallodipeptidase activity
Species: Macaca mulatta
Database: Gene Ontology annotations
Description: Catalysis of the hydrolysis of a dipeptide by a mechanism in which water acts as a nucleophile, one or two metal ions hold the water molecule in place, and charged amino acid side chains are ligands for the metal ions.
Identifier: GO:0070573
Synonyms: metallo-exo-dipeptidase activity; metalloexodipeptidase activity
Parent terms: is a metalloexopeptidase activity; is a dipeptidase activity
Aspect: molecular function
Evidence codes: IBA biological aspect of ancestor; IEA electronic annotation; ISS sequence or structural similarity

Genes annotated directly (2):
- CPQ (carboxypeptidase Q): enables, IEA; IBA
- DPEP1 (dipeptidase 1): enables, IEA; ISS

Genes annotated directly: enables, IEA (8):
ACE, ADAM10, ADAM17, CNDP1, CNDP2, DPEP2, DPEP3, MEP1A
